HP_ABNORMAL_BEST_CORRECTED_VISUAL_ACUITY_TEST
Homo sapiens, MSigDB 2026.2.Hs, Human Phenotype Ontology

Abnormal best corrected visual acuity test

Exact source: HP:0030534

Members (7):
C1QTNF5 COL25A1 KIF21A PHOX2A TUBA1A TUBB2B TUBB3
